# cerebellar granule cell differentiation

Organism: Macaca mulatta
Source: Gene Ontology annotations
Aspect: biological process
Evidence codes: IEA electronic annotation

The process in which neuroblasts acquire specialized structural and/or functional features that characterize the mature cerebellar granule cell. Differentiation includes the processes involved in commitment of a neuroblast to a granule cell fate. A granule cell is a glutamatergic interneuron found in the cerebellar cortex.

Genes annotated directly: involved in, IEA (4):
PROX1, OPHN1, GRID2, CBLN1

Identifier: GO:0021707
Parent terms: is a cell differentiation in hindbrain; is a central nervous system neuron differentiation; is a glutamatergic neuron differentiation; part of cerebellar granular layer formation
